nuclear estrogen receptor binding
Sus scrofa, Gene Ontology annotations

Binding to a nuclear estrogen receptor.

Identifier: GO:0030331
Parent terms: is a nuclear receptor binding
Aspect: molecular function
Evidence codes: IBA biological aspect of ancestor; IEA electronic annotation

Genes annotated directly: enables, IEA (20):
ARID5A, CNOT1, CTNNB1, DCAF13, DDX54, ESR1, LATS1, LCOR, LEF1, MED1, MMS19, NCOA1, NKX3-1, PADI2, PPARGC1B, PRMT2, TAF10, TRIP4, WIPI1, ZNF366

Genes annotated directly: enables, IBA; IEA (5):
- DCAF1 (DDB1 and CUL4 associated factor 1)
- DNAAF4 (dynein axonemal assembly factor 4)
- NRIP1 (nuclear receptor interacting protein 1)
- PAGR1 (PAXIP1 associated glutamate rich protein 1)
- SRARP (steroid receptor associated and regulated protein)
